Disease: perinatal necrotizing enterocolitis
Species: Mus musculus
Database: Alliance of Genome Resources disease annotations
Description: ENTEROCOLITIS with extensive ulceration (ULCER) and NECROSIS. It is observed primarily in LOW BIRTH WEIGHT INFANT.
Identifier: DOID:8677
Synonyms: NEC; necrotizing enterocolitis; necrotizing enterocolitis in fetus or newborn; perinatal necrotising enterocolitis; pseudomembranous enterocolitis in newborn
Parent terms: is a Enterocolitis
Evidence codes: IEA electronic annotation

Associated genes (28):
- Cd40 (CD40 antigen): marker via orthology, IEA based on Cd40 (Rno)
- Tlr4 (toll-like receptor 4): marker via orthology, IEA based on Tlr4 (Rno)
- Ikbkg (inhibitor of kappaB kinase gamma): implicated via orthology, IEA based on Ikbkg (Rno)
- Ptafr (platelet-activating factor receptor): implicated via orthology, IEA based on Ptafr (Rno)
- Il10rb (interleukin 10 receptor, beta): marker via orthology, IEA based on Il10rb (Rno)
- Map3k5 (mitogen-activated protein kinase kinase kinase 5): marker via orthology, IEA based on MAP3K5 (Hsa)
- Il18 (interleukin 18): marker via orthology, IEA based on Il18 (Rno)
- Egf (epidermal growth factor): implicated via orthology, IEA based on Egf (Rno)
- Tlr3 (toll-like receptor 3): marker via orthology, IEA based on Tlr3 (Rno)
- Il6 (interleukin 6): marker via orthology, IEA based on Il6 (Rno)
- Il10 (interleukin 10): implicated via orthology, IEA based on Il10 (Rno)
- Parp1 (poly (ADP-ribose) polymerase family, member 1): marker via orthology, IEA based on Parp1 (Rno); IEA based on PARP1 (Hsa)
- Cd14 (CD14 antigen): marker via orthology, IEA based on CD14 (Hsa) | implicated via orthology, IEA based on Cd14 (Rno)
- Tjp1 (tight junction protein 1): marker via orthology, IEA based on Tjp1 (Rno)
- Muc2 (mucin 2): marker via orthology, IEA based on Muc2 (Rno)
- Becn1 (beclin 1, autophagy related): marker via orthology, IEA based on BECN1 (Hsa)
- Tlr7 (toll-like receptor 7): marker via orthology, IEA based on Tlr7 (Rno)
- Cd40lg (CD40 ligand): marker via orthology, IEA based on Cd40lg (Rno)
- Tlr6 (toll-like receptor 6): marker via orthology, IEA based on Tlr6 (Rno)
- Bnip3 (BCL2/adenovirus E1B interacting protein 3): marker via orthology, IEA based on BNIP3 (Hsa)
- Tlr1 (toll-like receptor 1): marker via orthology, IEA based on Tlr1 (Rno)
- Hbegf (heparin-binding EGF-like growth factor): implicated via orthology, IEA based on HBEGF (Hsa)
- Tlr2 (toll-like receptor 2): marker via orthology, IEA based on Tlr2 (Rno)
- Plaur (plasminogen activator, urokinase receptor): marker via orthology, IEA based on PLAUR (Hsa)
- Tlr9 (toll-like receptor 9): marker via orthology, IEA based on Tlr9 (Rno)
- Il1b (interleukin 1 beta): implicated via orthology, IEA based on Il1b (Rno)
- Tlr5 (toll-like receptor 5): marker via orthology, IEA based on Tlr5 (Rno)
- Tnf (tumor necrosis factor): implicated via orthology, IEA based on Tnf (Rno) | marker via orthology, IEA based on TNF (Hsa), Tnf (Rno)
